GO term: intracellular copper ion homeostasis
Species: Escherichia coli K-12
Database: Gene Ontology annotations
Description: A homeostatic process involved in the maintenance of a steady state level of copper ions within a cell.
Identifier: GO:0006878
Synonyms: cellular copper ion homeostasis
Parent terms: is a intracellular monoatomic cation homeostasis; is a copper ion homeostasis
Aspect: biological process
Evidence codes: IGI genetic interaction; IMP mutant phenotype

Genes annotated directly (4):
- cusA (copper/silver export system RND permease): acts upstream of or within, IGI with cueO PMID:11222619
- cusF (copper/silver export system periplasmic binding protein): acts upstream of or within, IGI with cueO PMID:12813074
- cusB (copper/silver export system membrane fusion protein): acts upstream of or within, IGI with cueO PMID:12813074; IMP PMID:17893146
- cusC (copper/silver export system outer membrane channel): acts upstream of or within, IGI with cueO PMID:12813074
